Gene set: ACAA1
Species: Homo sapiens
Database: Harmonizome dataset Pathway Commons Protein-Protein Interactions
Description: acetyl-CoA acyltransferase 1. This gene encodes an enzyme operative in the beta-oxidation system of the peroxisomes. Deficiency of this enzyme leads to pseudo-Zellweger syndrome. Alternative splicing results in multiple transcript variants. [provided by RefSeq, Jul 2008] (NCBI Entrez Gene Database, 30)
Link: http://www.ncbi.nlm.nih.gov/gene/30
Set type: interacting protein
Association: protein-protein associations from low-throughput or high-throughput protein-protein interaction data
Measurement: association by data aggregation

Genes (248):
TMED10, HSP90AB1, SF3B1, RPS10, EEF1A2, CAND1, HAT1, FASN, MARK2, MCM5, HSPA1B, OXSR1, YWHAB, ABCF1, MYH10, KRT77, JUP, TKT, NME1, TAGLN2, VDAC3, IPO7, TMX1, SHMT2, G6PD,
GARS1, INPP4B, KPNB1, ATP2A2, NDUFA2, HNRNPA2B1, SBDS, GAPDH, VPS45, RPLP0, ACTN4, TRAP1, HSPA8, TUBA1C, OTUB1, TUBB3, CTTN, HSD17B4, SSBP1, GOT1, HADHB, HSP90AA1, RPS24, DSP, KYNU,
PRDX1, RAB10, FLNA, TUBB4B, TUBA1B, DAGLB, TPM1, IDH2, RAN, AARS1, WDR1, PSMA5, TIMM44, EEF2, GPI, NPEPPS, HNRNPK, TPI1, YBX1, FERMT2, HEBP2, SARS1, SARNP, SEC23A, TRAPPC5,
PRKAR2A, PHGDH, DTD1, MYH9, MDH2, CAD, RPS14, ANP32B, OPA1, SPTAN1, LDHA, GSN, SEC22B, RPS25, PSMB2, CFL1, CLTC, NHERF1, YWHAZ, BZW1, ANP32A, HYOU1, XRCC5, EIF4A1, CDK2,
TUBA3C, ACLY, XPO5, NDUFA7, NIF3L1, PDIA3, DDX3X, HSPH1, ECPAS, PRPF8, ARF1, PABPC1, PGM2, P4HB, RAB1A, ALDOA, PRDX2, VCL, TUBB1, SF3B4, KRT18, DHX9, DNM1L, FKBP1A, HSPD1,
CNDP2, PFKL, PFN1, CDK5, KRT19, PSMC6, YWHAE, RTCB, IQGAP1, ENO1, SLC3A2, ETFA, ESYT1, SYNCRIP, NACA, HUWE1, EZR, HSPB1, PLCB3, GTF3C4, AP3D1, NUMA1, COPA, ARPC4, ACTN1,
RAP2C, GANAB, PFKP, PCK2, RPL31, PRDX6, TXN, RPS2, HSPE1, SYNE1, TRIM28, HSPA5, MTHFD1, HADHA, CTSD, ALDOC, PKLR, PRDX3, TRIM25, ARHGAP1, PSMC1, CUL3, UBE2L3, ATIC, PSMA7,
FLNB, DCPH1, EIF4G3, EEF1G, PRKDC, PYGB, APEX1, NPM1, NME2, MED14, CLTCL1, PKM, PCBP1, ZDHHC5, SRPRB, PRXL2A, ANXA2, RPS7, CDC73, DHX29, CSE1L, YBX3, RAB7A, KRT10, EEF1A1,
RACK1, HSPA9, PSMD6, HSP90B1, ABAT, CS, NSDHL, ASNS, ACAD9, PDIA4, ACTC1, PSMD2, CLIC1, ATP5F1B, ZNFX1, TNPO2, DYNC1H1, IDH1, TXNDC11, RPL18, PPIB, RPS19, ACTB, KRT8, TUBA1A,
MRPL53, TUBB, PUS1, UBC, UGDH, HDHD5, MOGS, FIS1, SUGP1, SCP2, RPS16, AHNAK, PGK1, COPG1, PPP2R2D, TUBB2A, XRCC6, ACO2, RPS11, CCT7, RUVBL1, VCP, SIN3A
